Gene list: Lactate dehydrogenase deficiency
Species: Homo sapiens
Database: Enrichr library Rare Diseases GeneRIF Gene Lists
Set type: genes associated with a disease
Resource: https://www.ncbi.nlm.nih.gov/gene/about-generif

Genes (57):
CREB1, CHRNA7, NDUFAF1, BMP7, GOT1, ATP13A2, PDHX, LDHC, SLC39A8, IDH1, CEBPA, P2RX7, PDP1, CLCN7, DLX2, FH, HBA1, TOP1MT, NDUFV2, PTK2, SOD1, ERBB2, ALDH5A1, MT-ND3, UQCRB,
UCP2, MMACHC, PDK1, PKM, C3, HIF1A, SDHB, MGMT, HBB, SDHAF1, ACAD9, NGFR, KL, PPARA, PTPN5, LDHB, RIPK3, DLD, CYB5R3, ADAMTS13, LDHD, ECHS1, CXCL8, LIPT1, EIF2AK4,
PDHA1, SLC25A14, LDHA, GSK3B, G6PD, NLRP3, HSF1
